# podocyte cell migration (GO:0090521)

Organism: Homo sapiens
Source: miEAA, GO Annotations indirect mature

microRNAs (95):
hsa-miR-1-3p hsa-miR-100-5p hsa-miR-106b-5p hsa-miR-10a-5p hsa-miR-124-3p hsa-miR-126-3p hsa-miR-1321 hsa-miR-135a-5p hsa-miR-139-3p hsa-miR-144-5p hsa-miR-145-5p hsa-miR-1468-3p hsa-miR-146a-5p hsa-miR-148a-3p hsa-miR-148b-3p hsa-miR-155-5p hsa-miR-15a-5p hsa-miR-15b-5p hsa-miR-16-5p hsa-miR-18a-5p hsa-miR-192-5p hsa-miR-193b-3p hsa-miR-195-5p hsa-miR-19b-3p hsa-miR-215-5p
hsa-miR-26a-1-3p hsa-miR-26a-2-3p hsa-miR-26b-5p hsa-miR-300 hsa-miR-3136-5p hsa-miR-3150b-3p hsa-miR-32-5p hsa-miR-329-3p hsa-miR-335-5p hsa-miR-340-5p hsa-miR-362-3p hsa-miR-3622b-5p hsa-miR-3667-3p hsa-miR-3677-5p hsa-miR-3688-3p hsa-miR-370-3p hsa-miR-374b-3p hsa-miR-3928-3p hsa-miR-424-5p hsa-miR-4270 hsa-miR-4439 hsa-miR-4441 hsa-miR-4524a-5p hsa-miR-4524b-5p hsa-miR-4662a-5p
hsa-miR-4681 hsa-miR-4707-3p hsa-miR-4711-5p hsa-miR-4739 hsa-miR-4753-5p hsa-miR-4756-5p hsa-miR-4784 hsa-miR-4793-5p hsa-miR-483-5p hsa-miR-497-5p hsa-miR-503-5p hsa-miR-506-3p hsa-miR-5093 hsa-miR-5196-3p hsa-miR-548aj-5p hsa-miR-548aw hsa-miR-548f-5p hsa-miR-548g-5p hsa-miR-548x-5p hsa-miR-584-3p hsa-miR-584-5p hsa-miR-589-3p hsa-miR-633 hsa-miR-646 hsa-miR-6507-5p
hsa-miR-664a-3p hsa-miR-6731-3p hsa-miR-6734-3p hsa-miR-6752-3p hsa-miR-6754-5p hsa-miR-6768-3p hsa-miR-6780b-3p hsa-miR-6818-3p hsa-miR-6838-5p hsa-miR-6893-3p hsa-miR-7106-5p hsa-miR-7108-3p hsa-miR-7112-3p hsa-miR-7151-5p hsa-miR-765 hsa-miR-8485 hsa-miR-873-5p hsa-miR-92a-3p hsa-miR-92b-3p hsa-miR-943
